microRNA set: sweat gland development (GO:0060792)
Species: Mus musculus
Database: miEAA, GO Annotations indirect mature

microRNAs (1):
mmu-miR-15a-5p
